TERF2 (telomeric repeat binding factor 2)
Homo sapiens, ChEA3 tissue library, lung

Content: genes co-expressed with the factor in samples of this tissue

Co-expressed genes (300):
AFMID, RP1-296G17.3, RPLP0P2, SYCP3, SCLY, TRMT9B, FANCD2, RIPPLY3, PPIAL4G, MOBP, NIFKP4, FAM110D, PCBD2, NOVA1, ADPRHL1, KB-1980E6.2, AC074141.3, CRB1, RP5-928E24.4, ARK2C, AICDA, SLITRK2, TBR1, XPNPEP3, GRIA4,
STAR, ADAMTS18, RP11-329N22.2, RP11-252A24.2, AC008686.1, GAN, IFNL3P1, ZNF285, CFHR1, ZNF688, SIX3, ANKRD34A, ALG14, EIF5AL1, IPO5P1, KLF15, LILRA5, RBBP8P1, NTNG2, RP11-358N4.5, TMPRSS11B, ERLIN2, FUT2, LLNLF-191E4.2, PROSER3,
RPL32P3, RP11-448N11.3, RP11-350E12.5, GS1-466O4.5, RP11-111A24.1, MIR9-1HG, IGLVI-42, USP9YP17, RP11-863N1.4, HS3ST3B1, IBA57, RP11-359P18.6, RP11-485B17.12, NPFFR1, MTND1P1, RP1-60G11.1, RP11-586K12.5, IGLV3-31, CFAP251, GDF7, HNRNPDLP3, TSEN15P3, RAB9AP1, RAB9AP3, ELOCP14,
ELOCP7, RP11-157B13.1, RP11-157B13.14, AP000457.2, TRBV5-2, RP11-373F14.1, AC027124.3, CYP2C59P, ELOCP5, RP11-406A20.5, RP11-541G7.4, PCDHGB6, HCG19P, RP5-1021I20.7, RP11-25L5.2, RP11-17E15.1, PNPLA4P1, RP1-202I21.3, RP11-108F14.1, RP11-213N20.1, SYT12, MTCYBP9, RP11-32B5.4, TSPY16P, RP11-1437A8.7,
RP11-23E10.7, CTD-2526L21.2, RP11-160K17.1, RP11-483E23.10, GNG5P5, RP11-373F14.2, IGHVIII-67-3, DLGAP5P1, RP4-655C5.7, IGLVIV-66-1, AC010086.5, RP11-564H18.1, TSPY21P, RP11-441G8.1, USP9YP24, RP11-401E14.3, RP1-169P22.2, KRTAP9-10P, CH17-184J24.5, AC005042.1, AC006499.9, AC008622.1, AC008641.1, AC011380.1, AC012363.1,
AC015818.6, AC016734.1, AC018902.1, AC022210.1, AC026449.1, AC055866.1, AC063956.1, AC063956.2, AC069499.1, AC073130.2, AC104581.1, AC105009.1, AL049872.1, AL135842.1, AL138751.1, AL158839.1, AL356135.1, AP001888.1, CH17-184J24.2, CH17-184J24.3, CH17-184J24.4, CH17-220P3.1, CH17-220P3.2, CH17-220P3.3, CR759815.1,
CR847794.1, GU182354.3, GU182354.5, GU182358.3, IGHD1-1, IGHD1-14, IGHD1-20, IGHD1-26, IGHD1-7, IGHD1OR15-1A, IGHD1OR15-1B, IGHD2-21, IGHD4-11, IGHD4-17, IGHD4-23, IGHD4-4, IGHD4OR15-4A, IGHD4OR15-4B, IGHD5-12, IGHD5-18, IGHD5-24, IGHD5-5, IGHD5OR15-5A, IGHD5OR15-5B, IGHD6-13,
IGHD6-19, IGHD6-25, IGHD6-6, IGHD7-27, IGHVIII-22-2, NMTRS-TGA3-1, RP1-66C13.2, RP11-1437A8.2, RP11-145M9.2, RP11-147B8.3, RP11-157B13.10, RP11-23E10.5, RP11-324E6.8, RP11-453N3.7, RP11-467N20.8, RP11-468N14.8, RP6-166C19.17, RP6-166C19.18, RP6-166C19.20, RP6-166C19.23, TRBD1, TRDD1, TRDD2, TRDD3, TRIM60P10Y,
WI2-1043J20.1, IGHD2OR15-2A, IGHD2OR15-2B, RP11-1236K1.11, MTND4LP25, BPY2DP, RP13-526J3.1, AC126407.1, ZNF284, RP11-586K12.7, CTD-2579N5.4, RPL35AP12, ELOCP4, IGLVVII-41-1, BNIP3P31, RP11-450H5.3, RP11-483E23.12, RP11-536P16.11, RP11-395E19.5, SNRPGP7, CT476828.1, CT476828.10, CT476828.12, CT476828.13, CT476828.14,
CT476828.16, CT476828.17, CT476828.18, CT476828.19, CT476828.2, CT476828.23, CT476828.24, CT476828.25, CT476828.3, CT476828.4, CT476828.6, CT476828.9, RP11-733D4.2, CTD-3216D2.4, USP9YP22, AL162426.1, RP11-435I10.6, RP5-1014O16.9, AC127391.3, TEDDM1, RP11-567B20.1, IGHVIII-5-1, TCEANC, RP1-66C13.1, KRTAP19-10P,
OR7G15P, WI2-2221J1.1, RP11-5C23.4, RP1-37N7.7, FAM90A22, RP11-296L20.1, TRIAP1P1, MTND3P3, RP11-790L1.3, FXYD6P3, RP5-1114G22.1, KRTAP20-4, CTD-2230M5.1, RP11-24P24.1, IGHD3OR15-3A, IGHD3OR15-3B, AC009491.1, MTCO1P56, FOXI2, MTCYBP6, RP11-529A4.16, RP11-118M12.1, RP5-824H1.1, C2orf69P4, CTC-258N23.3,
IGHVII-1-1, CYP3A137P, DEFA11P, IGLVIV-53, MTND4LP19, IGLVVI-22-1, HMGB1P22, ELOCP13, MTND3P8, RP11-338I24.1, RP11-1299A16.1, SNX3P1Y, AC097463.2, RP11-344N17.13, KRTAP19-2, RP11-474O21.2, RP11-139F9.1, RP11-281H11.2, RP11-809F4.4, RP11-109F19.1, CH17-223I5.10, MAS1, RP11-31A23.1, AL133475.1, RP11-390C19.1
